Organism: Homo sapiens
Source: miEAA, miRTarBase mature

microRNAs (7):
- hsa-miR-103a-2-5p
- hsa-miR-146a-5p
- hsa-miR-146b-5p
- hsa-miR-335-5p
- hsa-miR-580-3p
- hsa-miR-589-5p
- hsa-miR-7153-5p

microRNA set: HORMAD2
